Organism: Mus musculus
Source: miEAA, miRTarBase mature

microRNAs (25):
mmu-miR-106b-5p, mmu-miR-10a-5p, mmu-miR-1188-5p, mmu-miR-17-5p, mmu-miR-1941-5p, mmu-miR-24-3p, mmu-miR-29b-3p, mmu-miR-3071-5p, mmu-miR-329-3p, mmu-miR-338-5p, mmu-miR-344-3p, mmu-miR-344c-3p, mmu-miR-362-3p, mmu-miR-466d-5p, mmu-miR-466i-3p, mmu-miR-466i-5p, mmu-miR-466k, mmu-miR-466l-5p, mmu-miR-466q, mmu-miR-500-3p, mmu-miR-501-3p, mmu-miR-541-5p, mmu-miR-654-3p, mmu-miR-878-5p, mmu-miR-9-5p

microRNA set: Bcl2l11
